cfa-miR-8874
Canis lupus familiaris, miRDB v6.0

Method: targets predicted by MirTarget, scored from 50 to 100; a score above 80 is most likely real

Predicted targets, score 80 to 90 (32):
FAM8A1, FSTL5, NOL4, AGTR1, SLC25A37, BRWD3, IMPACT, MOB1B, STARD4, LOC100685822, NRGN, NRIP1, RGS4, RCN2, RAB27A, LOC610310, RABL3, DPY19L1, LMNA, RBM15, MAT2B, RNGTT, MED10, PLEKHS1, C4H5orf22,
CDKN2AIP, RGS7BP, CAGE1, APOBEC3Z1, ATXN7, LOC476047, CDKN1A

Predicted targets, score 90 to 100 (13):
CLDN34, CSNK1G3, EDRF1, ERC2, GPR68, KIF14, LEF1, MTRF1L, MYCT1, ORMDL1, PEG3, PRPF40A, TECRL

Transcript models since retired from RefSeq, score 80 or more (50):
XM_014115178, XM_005626459, XM_003431530, XM_014122146, XM_005622916, XM_014122316, XM_014122322, XM_005626458, XM_005616083, XM_547456, XM_014110929, XM_005626455, XM_539791, XM_005623746, XM_005626452, XM_014122321, XM_005638765, XM_005629436, XM_005638181, XM_014122317, XM_005637462, XM_005620769, XM_014111561, XM_014115515, XM_014121254,
XM_005622509, XM_014122145, XM_005638180, XM_005642093, XM_014115457, XM_005626454, XM_005622510, XM_014122728, XM_014111710, XM_005622874, XM_014122486, XM_005637107, XM_005617835, XM_014122144, XM_531939, XM_005617302, XM_005626456, XM_014122318, XM_014116130, XM_005638766, XM_014122319, XM_853866, XM_014109759, XM_005626457, XM_005641096
